lewis lung carcinoma cell
Homo sapiens, Harmonizome dataset TISSUES Text-mining Tissue Protein Expression Evidence Scores

A cell of a carcinoma discovered by dr. Margaret r. Lewis of the wistar institute in 1951. This tumour originated spontaneously as a carcinoma of the lung of a c57bl mouse. The tumour does not appear to be grossly haemorrhagic and the majority of the tumour tissue is a semifirm homogeneous mass. It is also called 3ll and llc and is used as a transplantable malignancy. (BRENDA Tissue and Enzyme Source Ontology, BTO_0000745)

Set type: tissue
Association: protein-tissue associations from automated text-mining of biomedical literature
Measurement: association by text-mining

Genes (155):
CIMIP1, COL18A1, TPPP3, PLAU, VASH1, VEGFA, E2F7, DESI2, MMP9, GAL3ST1, MMP2, RPS7, FGF2, UBR2, CHST15, PLG, VEGFC, CHIA, PMM1, HSPB6, CTSB, MANEA, PTPA, CASS4, CST2,
MRPS7, GPR176, KDR, CST1, CSF2, PCSK5, ANO2, SERPINE1, FLT1, BMPER, FN1, TIMP2, PTGES, YME1L1, GLRA2, ZNF347, PARP1, HBA1, CCL2, TNFRSF9, RGMA, PGF, HBA2, HIF1A, ABCB1,
TPPP, LGR4, CASP9, DUSP5, AGER, ERAP1, COL4A2, ALDOC, PXN, ALDOB, TNFSF18, HBEGF, IDO1, ANXA5, ANGPT1, BAX, MDK, CACNA1C, IL2, IRAK3, TIRAP, CORIN, ALDOA, TOP1, DNTT,
S100A4, ABCA3, RING1, TOP2B, VEGFD, C19orf48P, UCN2, UGCG, EPHA7, B4GALNT1, KNTC1, AREG, ABCG2, HMGA2, ANXA2, CELA1, FPGS, GABARAP, ANGPT2, GGH, JUNB, CD44, AGTR1, CELA3B, IL6,
ADAMTS1, PPP6C, PROM1, PPP5C, PPP3CC, TPM2, PPP2CB, MSTN, BIRC5, CALR, CIB1, PPEF1, CXCL12, PPP1CB, LHX3, RELA, CD34, KIN, PPP3CB, JUN, PPP1CC, PRODH, LPAR3, LAG3, DHFR,
BABAM2, DEFB4A, MMUT, MGAT4C, CTLA4, AQP4, VSIG4, HLA-B, LTF, TNFSF9, TNF, CXCR3, C5AR1, MUC1, RPSA, GPR162, CD83, BIRC2, HSPA4, HSPA1A, DICER1, RICTOR, PER2, LGALS3, XIAP,
ALK, CD4, SYK, SMAD3, IGF1R
